Disease: familial hypercholanemia 2
Species: Drosophila melanogaster
Database: Alliance of Genome Resources disease annotations
Description: A steroid inherited metabolic disorder characterized by persistently increased plasma levels of conjugated bile salts apparent from infancy that has material basis in homozygous or compound heterozygous mutation in the SLC10A1 gene on chromosome 14q24.
Identifier: DOID:0061182
Synonyms: FHCA2; NTCP deficiency; SLC10A1-RELATED CONDITION
Parent terms: is a autosomal recessive disease; is a Familial Hypercholanemia
Evidence codes: IEA electronic annotation

Associated genes (1):
- CG11655 (uncharacterized protein): implicated via orthology, IEA based on SLC10A1 (Hsa)
